Organism: Schizosaccharomyces pombe
Source: Gene Ontology annotations
Aspect: cellular component
Evidence codes: IBA biological aspect of ancestor; IEA electronic annotation; ISO sequence orthology

Genes annotated directly (4):
- fig4 (inositol polyphosphate phosphatase): part of, ISO
- fab1 (1-phosphatidylinositol-3-phosphate 5-kinase Fab1): part of, ISO
- vac7 (protein vac7): part of, ISO
- vac14 (phosphatidylinositol synthesis protein): part of, IEA; IBA

GO term: PAS complex
A phosphatidylinositol kinase complex that contains a phosphatidylinositol-3-phosphate 5-kinase subunit (Fab1p in yeast; PIKFYVE in mammals), a kinase activator, and a phosphatase, and may also contain additional proteins; it is involved in regulating the synthesis and turnover of phosphatidylinositol 3,5-bisphosphate. In mammals the complex is composed of PIKFYVE, FIG4 and VAC14. In yeast it is composed of Atg18p, Fig4p, Fab1p, Vac14p and Vac7p.
Identifier: GO:0070772
Parent terms: is a transferase complex, transferring phosphorus-containing groups; is a membrane protein complex; part of vacuolar membrane
